# retromer, tubulation complex

Organism: Candida tropicalis MYA-3404
Source: Gene Ontology annotations
Aspect: cellular component
Evidence codes: IEA electronic annotation

The dimeric subcomplex of the retromer, believed to be peripherally associated with the membrane. This dimeric complex is responsible for remodeling endosomal membranes to form a tube-structure to which cargo molecules are selected for recycling. The budding yeast complex comprises Vps5p and Vps17p, and may contain multiple copies of a Vps5p/Vps17p dimer. The mammalian complex contains SNX1 or SNX2 dimerized with SNX5 or SNX6.

Genes annotated directly (1):
- VPS17 (retromer subunit): part of, IEA

Identifier: GO:0030905
Synonyms: heterodimeric membrane-deforming retromer subcomplex; retromer complex, outer shell; SNX-BAR dimer
Parent terms: is a membrane protein complex; part of retromer complex
